Organism: Homo sapiens
Source: DisGeNET, all sources
Class: Disease or Syndrome

Score 0.3 or more (2):
KCNQ1, KCNE1

Score 0.1 to 0.3 (1):
LOC102723475

Score below 0.1, mostly text-mined (8):
RWS GAST KCNH2 HFE NT5E SCN5A KCNQ4 KCNE2

Disease: Jervell-Lange Nielsen Syndrome
UMLS: C0022387
